microRNA set: positive regulation of transcription involved in G1/S transition of mitotic cell cycle (GO:0071931)
Species: Homo sapiens
Database: miEAA, GO Annotations indirect mature

microRNAs (45):
hsa-miR-6769b-5p hsa-miR-5692a hsa-miR-4418 hsa-miR-6748-5p hsa-miR-936 hsa-miR-4789-5p hsa-miR-509-5p hsa-miR-215-5p hsa-miR-581 hsa-miR-548az-5p hsa-miR-6768-5p hsa-miR-19b-3p hsa-miR-548n hsa-miR-298 hsa-miR-4761-3p hsa-miR-378a-3p hsa-miR-222-5p hsa-miR-4719 hsa-miR-552-3p hsa-miR-5681a hsa-miR-335-3p hsa-miR-4436b-5p hsa-miR-6769a-5p hsa-miR-1264 hsa-miR-124-3p
hsa-miR-509-3-5p hsa-miR-4695-5p hsa-miR-3129-5p hsa-miR-103a-3p hsa-miR-192-5p hsa-miR-9-5p hsa-miR-548t-5p hsa-miR-7157-5p hsa-miR-4310 hsa-miR-1179 hsa-miR-4672 hsa-miR-3158-5p hsa-miR-335-5p hsa-miR-199a-3p hsa-miR-199b-3p hsa-miR-6509-3p hsa-miR-4705 hsa-miR-5008-5p hsa-miR-302c-5p hsa-miR-3692-3p
